Organism: Homo sapiens
Source: miEAA, GO Annotations indirect mature

microRNAs (69):
hsa-miR-1238-3p hsa-miR-222-3p hsa-miR-378e hsa-miR-378c hsa-miR-376a-3p hsa-miR-378a-3p hsa-miR-4740-5p hsa-miR-7152-5p hsa-miR-6798-3p hsa-miR-3190-5p hsa-miR-4643 hsa-miR-642a-3p hsa-miR-128-3p hsa-miR-4674 hsa-miR-378f hsa-miR-4328 hsa-miR-5003-3p hsa-miR-4638-3p hsa-miR-6861-3p hsa-miR-3154 hsa-miR-3935 hsa-miR-5196-3p hsa-miR-510-3p hsa-miR-665 hsa-miR-378b
hsa-miR-642b-3p hsa-miR-3668 hsa-miR-4793-5p hsa-miR-6870-3p hsa-miR-6857-3p hsa-miR-3169 hsa-miR-2052 hsa-miR-4715-3p hsa-miR-3620-5p hsa-miR-1587 hsa-miR-221-3p hsa-miR-4753-5p hsa-miR-215-5p hsa-miR-659-5p hsa-miR-370-3p hsa-miR-6893-3p hsa-miR-548s hsa-miR-4640-3p hsa-miR-610 hsa-miR-492 hsa-miR-3126-3p hsa-miR-203a-3p hsa-miR-422a hsa-miR-335-5p hsa-miR-3926
hsa-miR-192-5p hsa-miR-148b-3p hsa-miR-5193 hsa-miR-3166 hsa-miR-4535 hsa-miR-378h hsa-miR-4493 hsa-miR-660-3p hsa-miR-6072 hsa-miR-378d hsa-miR-3074-5p hsa-miR-376a-2-5p hsa-miR-6891-3p hsa-miR-670-3p hsa-miR-3919 hsa-miR-181a-5p hsa-miR-1298-3p hsa-miR-3171 hsa-miR-378i

microRNA set: epithelial cilium movement involved in extracellular fluid movement (GO:0003351)
